Gene list: Myeloid Cell Differentiation (GO:0030099)
Species: Homo sapiens
Database: Enrichr library GO Biological Process 2026
Set type: genes annotated to a Gene Ontology biological process
Resource: http://www.geneontology.org/

Genes (67):
- ACIN1 (apoptotic chromatin condensation inducer 1)
- AHSP (alpha hemoglobin stabilizing protein)
- ALAS2 (5'-aminolevulinate synthase 2)
- ATP5IF1 (ATP synthase inhibitory factor subunit 1)
- BLVRB (biliverdin reductase B)
- CASP3 (caspase 3)
- CDIN1 (CDAN1 interacting nuclease 1)
- CDKN2B (cyclin dependent kinase inhibitor 2B)
- CEBPA (CCAAT enhancer binding protein alpha)
- CEBPB (CCAAT enhancer binding protein beta)
- CEBPE (CCAAT enhancer binding protein epsilon)
- CSF2 (colony stimulating factor 2)
- DYRK3 (dual specificity tyrosine phosphorylation regulated kinase 3)
- EPAS1 (endothelial PAS domain protein 1)
- EPO (erythropoietin)
- EVI2B (ecotropic viral integration site 2B)
- FLVCR1 (FLVCR choline and heme transporter 1)
- FTH1 (ferritin heavy chain 1)
- FTL (ferritin light chain)
- GATA1 (GATA binding protein 1)
- HCLS1 (hematopoietic cell-specific Lyn substrate 1)
- HIPK2 (homeodomain interacting protein kinase 2)
- HSPA9 (heat shock protein family A (Hsp70) member 9)
- IFI16 (interferon gamma inducible protein 16)
- IKZF1 (IKAROS family zinc finger 1)
- IL11 (interleukin 11)
- IL11RA (interleukin 11 receptor subunit alpha)
- IL6ST (interleukin 6 cytokine family signal transducer)
- INHA (inhibin subunit alpha)
- INHBA (inhibin subunit beta A)
- JAK2 (Janus kinase 2)
- KAT6A (lysine acetyltransferase 6A)
- KAT8 (lysine acetyltransferase 8)
- KIT (KIT proto-oncogene, receptor tyrosine kinase)
- KLF1 (KLF transcription factor 1)
- KMT2E (lysine methyltransferase 2E (inactive))
- LYN (LYN proto-oncogene, Src family tyrosine kinase)
- MAF (MAF bZIP transcription factor)
- MFHAS1 (multifunctional ROCO family signaling regulator 1)
- MIMS2 (mitochondrial inner membrane structural 2)
- MPIG6B (megakaryocyte and platelet inhibitory receptor G6b)
- MXRA7 (matrix remodeling associated 7)
- MYB (MYB proto-oncogene, transcription factor)
- NCOA4 (nuclear receptor coactivator 4)
- NCOA6 (nuclear receptor coactivator 6)
- PRDX3 (peroxiredoxin 3)
- PRKX (protein kinase cAMP-dependent X-linked catalytic subunit)
- PTPN2 (protein tyrosine phosphatase non-receptor type 2)
- RACGAP1 (Rac GTPase activating protein 1)
- RASGRP4 (RAS guanyl releasing protein 4)
- RPS14 (ribosomal protein S14)
- RPS19 (ribosomal protein S19)
- RUNX1 (RUNX family transcription factor 1)
- SELENOW (selenoprotein W)
- SLC1A5 (solute carrier family 1 member 5)
- SLC25A38 (solute carrier family 25 member 38)
- SLC25A5 (solute carrier family 25 member 5)
- SNRK (SNF related kinase)
- SPI1 (Spi-1 proto-oncogene)
- TAL1 (TAL bHLH transcription factor 1, erythroid differentiation factor)
- TET2 (tet methylcytosine dioxygenase 2)
- THPO (thrombopoietin)
- TIRAP (TIR domain containing adaptor protein)
- UBA5 (ubiquitin like modifier activating enzyme 5)
- UFL1 (UFM1 specific ligase 1)
- ZBTB16 (zinc finger and BTB domain containing 16)
- ZFPM1 (zinc finger protein, FOG family member 1)
